nail disease
Homo sapiens, Alliance of Genome Resources disease annotations

An integumentary system disease that is located in nail.

Identifier: DOID:4123
Synonyms: nail diseases
Parent terms: is a integumentary system disease; is a skin disease
Child terms with annotated genes: pachyonychia congenita (4); T-cell immunodeficiency, congenital alopecia, and nail dystrophy (1); dermatopathia pigmentosa reticularis (1); pure hair and nail ectodermal dysplasia (3); photosensitive trichothiodystrophy 1 (1); chronic mucocutaneous candidiasis (7); Malformed Nails (12); Leukonychia Totalis (2); nail-patella syndrome (2)
Evidence codes: IAGP association of genotype and phenotype

Associated genes (1):
- FOXN1 (forkhead box N1): implicated, IAGP PMID:10206641; IAGP

Further genes annotated to more specific terms (31):
ATP6V1B2 CAST CELSR1 CLEC7A COL7A1 ERCC2 FZD6 HOXC13 IL17F IL17RA IL17RC KRT14 KRT16 KRT17 KRT6A KRT6B KRT74 KRT85 LDB1 LMX1B MAPK8 MSX1 PEX1 PLCD1 RSPO4
SETBP1 SMARCAD1 STAT1 TBC1D24 TP63 TRAF3IP2
